Organism: Candida dubliniensis CD36
Source: Gene Ontology annotations
Aspect: biological process
Evidence codes: IEA electronic annotation

Genes annotated directly (1):
- IFH1 (Ifh1p): acts upstream of or within, IEA

GO term: regulation of ribosomal protein gene transcription by RNA polymerase II
Any process that modulates the frequency, rate or extent of the synthesis of RNA from ribosomal protein genes mediated by RNA polymerase II.
Identifier: GO:0060962
Synonyms: regulation of ribosomal protein gene transcription from RNA polymerase II promoter
Parent terms: is a regulation of transcription by RNA polymerase II
